Organism: Homo sapiens
Source: MSigDB 2026.2.Hs, GO molecular function

Members (5):
RAD9A, TREX1, APEX1, TREX2, APEX2

Set: GOMF_DOUBLE_STRANDED_DNA_3_5_DNA_EXONUCLEASE_ACTIVITY
double-stranded DNA 3'-5' DNA exonuclease activity
Exact source: GO:0008311
